Disease: congenital muscular dystrophy
Species: Mus musculus
Database: Alliance of Genome Resources disease annotations
Description: A muscular dystrophy that is characterized by diminished muscle tone (hypotonia), progressive muscle weakness and degeneration (atrophy), abnormally fixed joints, spinal rigidity, and delays in reaching motor milestones such as sitting or standing unassisted.
Identifier: DOID:0050557
Synonyms: CMD
Parent terms: is a physical disorder; is a muscular dystrophy
Child terms with annotated genes: Walker-Warburg syndrome (15); congenital muscular dystrophy with rapid progression (1); congenital muscular dystrophy with cataracts and intellectual disability (1); megaconial type congenital muscular dystrophy (1); rigid spine muscular dystrophy 1 (1); congenital merosin-deficient muscular dystrophy 1A (1); congenital muscular dystrophy due to integrin alpha-7 deficiency (1); congenital muscular dystrophy due to LMNA mutation (3); congenital myasthenic syndrome 10 (1); muscular dystrophy-dystroglycanopathy (16); Collagen VI-related Myopathy (4)
Evidence codes: IEA electronic annotation; TAS traceable author statement

Associated genes (6):
- Col6a3 (collagen, type VI, alpha 3): implicated, TAS (Col6a3<tm1Chu>) PMID:23564457
- Dync1h1 (dynein cytoplasmic 1 heavy chain 1): implicated via orthology, IEA based on DYN1 (Sce)
- Gosr2 (golgi SNAP receptor complex member 2): implicated via orthology, IEA based on GOSR2 (Hsa)
- Lmna (lamin A): implicated via orthology, IEA based on lmn-1 (Cel)
- Lmnb1 (lamin B1): implicated via orthology, IEA based on lmn-1 (Cel)
- Lmnb2 (lamin B2): implicated via orthology, IEA based on lmn-1 (Cel)

Further genes annotated to more specific terms (26):
- Pomgnt2 (protein O-linked mannose beta 1,4-N-acetylglucosaminyltransferase 2)
- Large1 (LARGE xylosyl- and glucuronyltransferase 1)
- Lama2 (laminin, alpha 2)
- Inpp5k (inositol polyphosphate 5-phosphatase K)
- Pomgnt1 (protein O-linked mannose beta 1,2-N-acetylglucosaminyltransferase)
- Col6a1 (collagen, type VI, alpha 1)
- Dag1 (dystroglycan 1)
- B4gat1 (beta-1,4-glucuronyltransferase 1)
- Dpm3 (dolichyl-phosphate mannosyltransferase polypeptide 3)
- Bet1 (Bet1 golgi vesicular membrane trafficking protein)
- Pomk (protein-O-mannose kinase)
- Gmppb (GDP-mannose pyrophosphorylase B)
- Col6a2 (collagen, type VI, alpha 2)
- Fktn (fukutin)
- Pomt1 (protein-O-mannosyltransferase 1)
- Selenon (selenoprotein N)
- Chkb (choline kinase beta)
- Rxylt1 (ribitol xylosyltransferase 1)
- Dok7 (docking protein 7)
- Crppa (CDP-L-ribitol pyrophosphorylase A)
- Col12a1 (collagen, type XII, alpha 1)
- Pomt2 (protein-O-mannosyltransferase 2)
- B3galnt2 (UDP-GalNAc:betaGlcNAc beta 1,3-galactosaminyltransferase, polypeptide 2)
- Fkrp (fukutin related protein)
- Itga7 (integrin alpha 7)
- Col4a1 (collagen, type IV, alpha 1)
